Lsm1-7-Pat1 complex
Saccharomyces cerevisiae S288C, Gene Ontology annotations

A conserved, heteroheptameric, cytoplasmic protein complex composed of Lsm1, Lsm2, Lsm3, Lsm4, Lsm5, Lsm6, Lsm7, and Pat1, or orthologs thereof, that shows a strong binding preference for oligoadenylated RNAs over polyadenylated RNAs. May bind further associated proteins. Facilitates the deadenylation-dependent decapping of mRNA in the P-body thereby regulating mRNA decay and subsequent degradation by the 5' to 3' pathway.

Identifier: GO:1990726
Parent terms: is a Sm-like protein family complex
Aspect: cellular component
Evidence codes: IBA biological aspect of ancestor; IDA direct assay; IEA electronic annotation; IPI physical interaction

Genes annotated directly (8):
- LSM1 (Lsm1p): part of, IDA PMID:24139796; IPI PMID:24139796; IBA
- LSM2 (Sm-like protein LSM2): part of, IDA PMID:24139796; IPI PMID:24139796; IBA; IEA
- LSM3 (U4/U6-U5 snRNP complex subunit LSM3): part of, IDA PMID:24139796; IPI PMID:24139796; IBA
- LSM4 (U6 snRNA complex subunit LSM4): part of, IDA PMID:24139796; IPI PMID:24139796
- LSM5 (RNA-binding protein LSM5): part of, IDA PMID:24139796; IPI PMID:24139796; IBA; IEA
- LSM6 (U4/U6-U5 snRNP complex subunit LSM6): part of, IDA PMID:24139796; IPI PMID:24139796
- LSM7 (Sm-like protein LSM7): part of, IDA PMID:24139796; IPI PMID:24139796; IBA
- PAT1 (deadenylation-dependent mRNA-decapping factor PAT1): part of, IDA PMID:24139796; IPI PMID:24139796
